Organism: Homo sapiens
Source: Harmonizome dataset HMDB Metabolites of Enzymes
Set type: metabolite
Association: protein-metabolite associations by manual literature curation
Measurement: association by literature curation

Genes (34):
APOA1 APOA4 APOA5 APOB APOC3 APOE CD36 CEL CES1 CETP CPT1A CPT1B CPT2 DGAT1 DGAT2 LIPA LIPC LIPE LIPF LIPG LPL MGLL MOGAT1 MOGAT2 MOGAT3
MTTP P4HB PLB1 PNLIP PNLIPRP1 PNLIPRP2 PNPLA3 PNPLA4 SLC27A1

Gene list: TG(18:1(11Z)/22:2(13Z,16Z)/18:1(11Z))
Link: http://www.hmdb.ca/metabolites/HMDB49492
